MP_VARIEGATED_COAT_COLOR
Mus musculus, MSigDB 2026.2.Mm, Mammalian Phenotype Ontology

an irregular and random patchwork of two or more colors in the coat

Exact source: MP:0005366

Members (8):
a, Atp7a, Htr2c, Mcoln3, Mitf, Ntrk1, Oca2, Tyr
